sensory perception of sweet taste
Canis lupus familiaris, Gene Ontology annotations

The series of events required to receive a sweet taste stimulus, convert it to a molecular signal, and recognize and characterize the signal. This is a neurological process.

Identifier: GO:0050916
Synonyms: sweet taste perception
Parent terms: is a sensory perception of taste
Child terms with annotated genes: detection of chemical stimulus involved in sensory perception of sweet taste (2)
Aspect: biological process
Evidence codes: IBA biological aspect of ancestor; IEA electronic annotation

Genes annotated directly (5):
- TAS1R2 (taste 1 receptor member 2): involved in, IEA
- TAS1R3 (taste 1 receptor member 3): involved in, IBA; IEA
- GNAT3 (G protein subunit alpha transducin 3): involved in, IBA; IEA
- RGS21 (regulator of G protein signaling 21): involved in, IEA
- CALHM1 (calcium homeostasis modulator 1): involved in, IEA
